Organism: Mus musculus
Source: miEAA, GO Annotations indirect mature

microRNAs (3):
mmu-miR-301b-3p mmu-miR-3072-3p mmu-miR-34b-5p

microRNA set: membrane raft localization (GO:0051665)
